Organism: Homo sapiens
Source: Harmonizome dataset GO Molecular Function Annotations 2023
Set type: molecular function
Association: gene-molecular function associations from curated gene annotations
Measurement: association by literature curation

Genes (15):
- DUSP2 (dual specificity phosphatase 2)
- STYXL2 (serine/threonine/tyrosine interacting like 2)
- DUSP16 (dual specificity phosphatase 16)
- DUSP6 (dual specificity phosphatase 6)
- DUSP5 (dual specificity phosphatase 5)
- DUSP1 (dual specificity phosphatase 1)
- DUSP4 (dual specificity phosphatase 4)
- DUSP26 (dual specificity phosphatase 26)
- DUSP7 (dual specificity phosphatase 7)
- DUSP9 (dual specificity phosphatase 9)
- DUSP10 (dual specificity phosphatase 10)
- DUSP3 (dual specificity phosphatase 3)
- DUSP29 (dual specificity phosphatase 29)
- DUSP8 (dual specificity phosphatase 8)
- DUSP13B (dual specificity phosphatase 13B)

Gene list: MAP kinase phosphatase activity
Catalysis of the reaction: a phosphorylated MAP kinase + H2O = a MAP kinase + phosphate. (Gene Ontology, GO_0033549)
Link: http://amigo.geneontology.org/amigo/term/GO:0033549
